# Tail_bud

Organism: Homo sapiens
Source: Enrichr library Jensen TISSUES
Set type: genes or proteins expressed in a tissue or cell type
Resource: http://tissues.jensenlab.org/

Genes (16):
AREG, ARHGAP5, CCNYL1, CDX4, CIBAR1, CRIPTO, CSN2, ESR1, ETV4, H3BSR4, MESP2, PGR, SLAIN2, SNAPC3, TBX6, UBE2F
